Gene list: Medication amlodipine 20003 1140879802
Species: Homo sapiens
Database: Enrichr library UK Biobank GWAS v1
Set type: genes mapped to variants associated with a trait
Resource: https://www.ukbiobank.ac.uk/tag/gwas/

Genes (28):
AADACL2 ABHD17C ARHGAP42 ARRDC3 CACNA1D CASZ1 CFAP58 FAM9B FES FGF5 FGF9 FNDC1 FURIN KCNK3 LINC02871 LSP1 LTF NDP NOC3L NOS3 PRR11 RNF34 RSPO3 RXFP2 SLC4A7
SORCS3 TEX14 WNT2B
